Gene list: calcium
Species: Homo sapiens
Database: Harmonizome dataset GeneRIF Biological Term Annotations
Set type: biological term
Association: gene-biological term associations from literature-supported statements describing functions of genes
Measurement: association by literature curation

Genes (763):
MICU1 AGTR1 KLK5 UTS2R CALR RASD2 ASPH KCNK18 CRH TRPC3 CLDN14 TRPA1 PTGER2 CASP8 KCNIP4 MCOLN3 CACNA1C BSG CRHR1 AHSG CCL19 C5AR1 BRAF RIMS2 PTPN6
TRPV6 DMTN PROCR F2R SIGMAR1 TFPI TRPC1 SSH1 CC2D2A MAPK8IP1 HPCAL1 VAMP3 SCGB1A1 RIMS1 VAV3 ME1 PTHLH GLRB PTH ITK MAPK1 VCAM1 POMC RASA3 KCNA1
CYP3A4 AHNAK LYN GPR55 CLU ANOS1 TRPV1 OXTR BDNF MMP20 KCNIP1 PKN1 ITGAM WNK1 IGF1R GH1 GP1BA TRPM7 ITGB3 SELENON BCAP31 FPR2 PLA2G4A LUM CIB2
SOD1 DYSF GPR68 F3 BEST2 MIR328 BSN AR ALPL MS4A1 P2RX7 TAP2 TRPV4 CAPN1 NPPA ESR2 IRAG1 SNRNP35 PAX6 F7 KCNJ1 TRPC4 GLRA2 PLA2G5 APOE
F2RL2 HOMER3 PCSK1 SOST STAR SERPIND1 ADIPOQ CD40 PTBP2 CTRC MIR181A1 CARF PLAT PON2 SLC26A1 P2RY2 SNTA1 RYR1 CAMKK2 GUCA1C ALPP RUNX1 KLK1 GSN ITGA5
TBXA2R CORO1A GRM5 ORAI3 MEF2A PLA2G6 IFNG JAG1 ADORA1 SH2D1B PRKG1 FCGR2A PCOLCE SLC8A3 OPRM1 SERPINI1 MBL2 CD28 PPARGC1A KCNMA1 MMP14 TNFRSF1B CD44 CACNA1D TNNI3
MTNR1A CASQ1 CAMK2G SRI SULT2B1 ADD1 GRIN3A LCP2 CTTN MB PTGS1 RGS14 PLN TFPI2 ATP2B4 MMP3 APCS DMD CIB1 CNN1 JPH2 SET RGS17 NR1I2 PAPPA
NRG1 SPN SLC30A1 KLK7 TJP1 PTGFR CLCNKB GNA12 GRM1 PTX3 GNAI1 FGG CD3D ITPR3 SLC34A2 RCAN1 RAC1 PTK2 HYOU1 AKT2 CALHM1 SRF SRC VEGFA IL4
ITGB2 SLC11A2 CYP2R1 PLSCR1 DDIT3 FKBP1B CACNA2D3 NUCB2 STK17B GCGR S100A8 VIPR1 NR3C1 ADCYAP1 CACNA1G EGF STIM1 NME1 BEST4 CXCL10 KISS1R PPIB ANXA11 APEX1 SERPINE1
ATP2A3 PLCB1 DHCR7 S100A6 PRKD1 PPP1R14A IL13 IL1B DNAJC5 CXCL17 CCL2 ETS2 SENP1 COL10A1 KCNH2 TP53 HAX1 DRD1 ZAP70 UCMA PARP1 RAB5A CFTR KCNN4 CHRM1
ARF6 NFE2L2 TFF3 ATP1A1 NFKB1 RCN1 GNAZ GRIK1 GAP43 CXCL8 PLCB3 ATP2A1 CAV1 MYOC SYT1 CACNA1E GJA1 ACTC1 S100A4 TREX1 PTK2B CHRM5 GPLD1 NRGN CALM2
PIM1 PSEN2 STIM2 AZU1 CACNA1H MAPK8 CLN3 PLCB2 TSLP CD7 FAM111A DPP4 HDAC5 APP TNF VAPB SRY P2RY12 SDF4 CKM CACNA2D4 ITGA2B STATH SFRP2 BCL2
PTH1R GNG2 GGCX ABCB1 IL6R DRD2 CCND2 HAVCR1 SELP FHIT ADRA1A MBP PRKACA OTOF MLC1 NEDD4L CACNA1S SEC61A1 RXRA MYL6B F2RL1 SCN5A CASP3 TNNT2 DRD4
SDHA CDH1 NOS3 CD38 NCS1 CYP24A1 NFAT5 TRPV5 GTF2I SLC9A3 WNT5A FCER1A HSP90B1 PRKAB1 MAP3K2 NUCB1 EPCAM ITPKC RAF1 CHRM3 VWF SCIN CACNA2D2 APC ALOX5
SLC25A12 JUN LAT NHERF2 PDE2A CAPRIN2 VKORC1 MICB PDGFB IQGAP2 STC1 THADA IQGAP3 ITGB1 PTGDR TSG101 BCL2L11 KCNMB4 BMP4 APOA1 TRPC6 IFNB1 PTGS2 CRP HTN1
AQP2 MICA ACP5 AKAP1 CCR5 ORAI1 PIP5K1C APOB CACNA1A PPP1CA REN KISS1 PRKAA1 SYT2 CCL20 NOTCH1 NOS1AP TRPM3 GHSR CXCL12 VAMP7 IL6 AGRP JAK2 CYB5B
NOA1 SLC12A1 PRKAG1 LTB4R SHISA5 BEST3 MLH1 IGF1 DEFB103B CABP1 NFATC1 CCL15 GABBR1 TRPC5 ATP2A2 ORAI2 NTS F2RL3 HRAS HIF1A CACNA1F S100A12 MCFD2 MEF2C TESC
PLCD1 SH2D1A TAC1 CCL4 CCND1 THBS1 GRIN1 SGK1 ITGB4 PRODH PLK3 GRINA FIS1 AIFM1 HOMER1 DRD5 FPR3 PLCG1 GBA1 WNK4 EPB41 CAST LPA ITPR2 VSNL1
KCNJ2 SLC34A1 FKBP8 KCNN3 TREML1 CLCN3 TEC ADRA1B EPPIN IQGAP1 MYH2 ZP3 TNNC1 CLDN2 WHRN SLC7A11 PRKCB LRPAP1 CCL14 CST3 CASR EDNRA PLA2G7 S100A7A TPD52L1
OCLN PTPN1 SCGN AKAP5 ADM KL MAPT RYR3 CACNA2D1 MYO7A F8 ANKH VDR BTK ATP2B1 VAV1 CACNA1I CALU AKT1 NFATC3 TMEM235 CACNB1 TRPV2 OPN4 PRKCA
PPP2R3A GJB2 BMP2 SNAP23 KLF10 TPT1 S100A9 MAPK7 CD86 TAS1R3 MMP1 PLAU MS4A12 FLNA PIP5K1A PRKD2 MIR25 PRKCE CDKN1A ATP2B2 CASQ2 DNM1L CNR1 SLC24A4 CFL1
CXCR4 LRP1 AGT S100A1 ADORA2A MARVELD2 CREB1 MICU2 SP1 TMBIM6 TLR4 CD22 PON1 MAP3K5 CABP4 ANXA6 CCL1 PIGR WASF2 NOS1 HNRNPD LIF MGP KLHL1 PTGER3
TNFRSF11B PKD1 CLCNKA ATP2B3 NBR1 PLCG2 CHRNA5 ASAP3 MIR708 LAD1 ANO1 GNA13 CYP2J2 DMBT1 CACNB2 PPARG ITPR1 STX1A S100B DLX3 PTGER1 ATP2C1 TNFSF10 SNAP25 RGS2
NF1 SPARC HMGB1 PRKCZ TESPA1 RGS5 SFTPA1 EDN1 CAPN2 MBTPS1 SPP1 PPP3CB PRKCD GNAQ ASIC1 GPR132 RAPGEF3 HTT SMOC1 HEBP1 GNB1 TRPC7 NOX1 GABBR2 BCL2L1
TLR2 CCR1 RHOA BGLAP BEST1 APLP1 CDH5 TMEM114 ANO2 NOL3 WAS KCNH1 CAMTA1 PLG FBN2 PPT1 RAB3GAP1 GPI F2 SNCA PROC CALB2 NADSYN1 COMP GNRHR
SIRT4 COL1A1 CALCR FAS PLA2G1B TLX2 ANXA5 NOX5 KCNIP2 FBN1 UNC13A EZH2 MAPK14 CHERP SCN1A THBS4 LCT PRF1 ICAM1 FYN AGER LACRT F10 CHAC1 FN1
MIF CD3G ITGA4 CRELD2 CALM1 PKD2 SYK MSH2 CABYR HOGA1 YY1 KCNA3 FXYD1 FGF23 SLC24A2 SORT1 LEP LAMA2 COL15A1 CDK4 ADRB2 SLC8A1 STAP2 CCR8 ARSA
CRHR2 MCOLN1 OCRL HPGDS GRIA2 RETN PLCB4 ANO6 THBS2 SERPINA1 OTOL1 HTR2A MMP12 GNAO1 OC90 CNR2 ADCY3 RALA ELF5 PITX2 ESR1 CACNA1B TGFB1 ENTPD4 SIRT1
TPM2 LCP1 PVALB EFEMP1 GUCA1A FCGR1A ELN DMPK ORMDL3 CAMLG CCL21 PDIA3 NNAT NPPB MCU AQP1 ENDOG ERCC6 RYR2 CKB LDLR ACTN1 PLK1 KPNB1 P2RY1
TRPM2 OGDH ALG2 POU2F3 ENPEP SLC9A1 LRP5 ERBB2 TERT CLDN12 RACK1 RUNX2 ADORA2B PSEN1 KCNQ1 NDUFC2 DGKE ETS1 HDAC4 HMOX1 MAPRE3 DEFB4A MMP2 ADCY6 CYTH2
TAC3 HCRTR1 IVL KCNIP3 INS MCHR1 NFATC2 ARRB1 FCGR3A PIK3R1 KCNA6 CD8A MAPK3
